GO term: histone benzoyllysine debenzoylase activity
Species: Sus scrofa
Database: Gene Ontology annotations
Description: Catalysis of the reaction: N(6)-benzoyl-L-lysyl-[protein] + NAD+ + H2O = 2''-O-benzoyl-ADP-D-ribose + nicotinamide + L-lysyl-[protein].
Identifier: GO:0140228
Parent terms: is a histone modifying activity
Aspect: molecular function
Evidence codes: IEA electronic annotation

Genes annotated directly (1):
- SIRT2 (sirtuin 2): enables, IEA
